# bicarbonate channel activity

Organism: Bos taurus
Source: Gene Ontology annotations
Aspect: molecular function
Evidence codes: IEA electronic annotation; ISS sequence or structural similarity

Enables the energy-independent facilitated diffusion of bicarbonate through a transmembrane aqueous pore or channel.

Genes annotated directly (2):
- BEST2 (bestrophin 2): enables, ISS; IEA
- BEST4 (bestrophin 4): enables, IEA

Identifier: GO:0160133
Synonyms: hydrogencarbonate channel activity
Parent terms: is a bicarbonate transmembrane transporter activity; is a channel activity
